MP:0002642 anisocytosis
Mus musculus, Enrichr library MGI Mammalian Phenotype 2017

Set type: genes associated with a phenotype

Genes (41):
- Prdx1 (peroxiredoxin 1)
- Bnip3l (BCL2/adenovirus E1B interacting protein 3-like)
- Tal1 (T cell acute lymphocytic leukemia 1)
- Atp4a (ATPase, H+/K+ exchanging, gastric, alpha polypeptide)
- Hmox1 (heme oxygenase 1)
- Klf1 (Kruppel-like transcription factor 1 (erythroid))
- Abcg5 (ATP binding cassette subfamily G member 5)
- Foxp3 (forkhead box P3)
- Chordc1 (cysteine and histidine rich domain containing 1)
- Epor (erythropoietin receptor)
- Nprl3 (nitrogen permease regulator-like 3)
- Prkab1 (protein kinase, AMP-activated, beta 1 non-catalytic subunit)
- Jak1 (Janus kinase 1)
- Spta1 (spectrin alpha, erythrocytic 1)
- Lig1 (ligase I, DNA, ATP-dependent)
- Hba-x (hemoglobin X, alpha-like embryonic chain in Hba complex)
- Slc40a1 (solute carrier family 40 (iron-regulated transporter), member 1)
- Man2a1 (mannosidase 2, alpha 1)
- Hk1 (hexokinase 1)
- Mir451a (microRNA 451a)
- Hbb (hemoglobin beta chain complex)
- Hba-a1 (hemoglobin alpha, adult chain 1)
- Nfe2l2 (nuclear factor, erythroid derived 2, like 2)
- Trf (transferrin)
- Sptb (spectrin beta, erythrocytic)
- Pdgfrb (platelet derived growth factor receptor, beta polypeptide)
- Ahsp (alpha hemoglobin stabilizing protein)
- Rasa3 (RAS p21 protein activator 3)
- Jak2 (Janus kinase 2)
- Slc11a2 (solute carrier family 11 (proton-coupled divalent metal ion transporters), member 2)
- Ep300 (E1A binding protein p300)
- Mir144 (microRNA 144)
- Hba (hemoglobin alpha chain complex)
- Hbb-b1 (hemoglobin, beta adult major chain)
- Cdk5rap2 (CDK5 regulatory subunit associated protein 2)
- E2f4 (E2F transcription factor 4)
- Npm1 (nucleophosmin 1)
- Uros (uroporphyrinogen III synthase)
- Exoc6 (exocyst complex component 6)
- Ank1 (ankyrin 1, erythroid)
- Prkag1 (protein kinase, AMP-activated, gamma 1 non-catalytic subunit)
